# positive regulation of smooth muscle contraction

Organism: Rattus norvegicus
Source: Gene Ontology annotations
Aspect: biological process
Evidence codes: IBA biological aspect of ancestor; IDA direct assay; IEA electronic annotation; IMP mutant phenotype; ISO sequence orthology

Any process that activates or increases the frequency, rate or extent of smooth muscle contraction.

Genes annotated directly (17):
- Tbxa2r (thromboxane A2 receptor): acts upstream of or within, ISO
- Npy2r (neuropeptide Y receptor Y2): involved in, IMP PMID:10422644
- Chrm3 (cholinergic receptor, muscarinic 3): acts upstream of or within, ISO | involved in, IEA
- Edn2 (endothelin 2): acts upstream of or within, ISO | involved in, IDA PMID:12396026; IBA
- Edn1 (endothelin 1): acts upstream of or within, ISO | involved in, IDA PMID:12396026; IMP PMID:8893723; IBA
- F2r (coagulation factor II (thrombin) receptor): involved in, IDA PMID:14699501
- Ada (adenosine deaminase): acts upstream of or within, ISO
- Nmu (neuromedin U): involved in, IMP PMID:16474416; IDA PMID:3178840; IBA; ISO
- Rhoa (ras homolog family member A): involved in, IMP PMID:17379756
- Ptgs1 (prostaglandin-endoperoxide synthase 1): involved in, IMP PMID:18480553; IEA
- Ptafr (platelet-activating factor receptor): involved in, IMP PMID:10821044
- Adra1a (adrenoceptor alpha 1A): involved in, IMP PMID:19041301; ISO
- Srf (serum response factor): involved in, IEA; ISO
- Itga2 (integrin subunit alpha 2): involved in, IMP PMID:16263112
- Ptgs2 (prostaglandin-endoperoxide synthase 2): involved in, IMP PMID:18480553; IEA
- Cttn (cortactin): involved in, IEA; ISO
- Edn3 (endothelin 3): involved in, IBA

Genes annotated directly: involved in, ISO (4):
- Myocd (myocardin)
- Npnt (nephronectin)
- Prok2 (prokineticin 2)
- Sphk1 (sphingosine kinase 1)

Further genes annotated to more specific terms (18):
Mir21 Tacr2 Kit Gper1 Ghrl Spx Tacr3 Lck Tacr1 Oxgr1 Adra2b Pawr Abat Ptger3 Mylk Oxt Oxtr Ghsr

Identifier: GO:0045987
Synonyms: up regulation of smooth muscle contraction; up-regulation of smooth muscle contraction; upregulation of smooth muscle contraction
Parent terms: is a regulation of smooth muscle contraction; is a positive regulation of muscle contraction
Regulates: positively regulates smooth muscle contraction
Child terms with annotated genes: positive regulation of hindgut contraction (2); positive regulation of uterine smooth muscle contraction (9); positive regulation of gastro-intestinal system smooth muscle contraction (7); positive regulation of vascular associated smooth muscle contraction (5)
